ZBTB14 (zinc finger and BTB domain containing 14) (part 3 of 4)
Homo sapiens, GTRD 20.06

Method: at least one ChIP-seq meta-cluster of the factor in the promoter, -1000 to +100 bp from the transcription start site

Bound genes, continued:
ITGA6, ITGA7, ITGA9-AS1, ITGAE, ITGB1, ITGB1-DT, ITGB1BP1, ITGB3BP, ITGB4, ITGB5, ITGB8, ITGB8-AS1, ITM2B, ITPK1, ITPKA, ITPR2, ITPR3, ITPRID2, ITPRIPL2, ITSN2, IVNS1ABP, IZUMO4, JADE1, JADE2, JADE3,
JAG1, JAG2, JAGN1, JAK2, JAKMIP1, JAKMIP1-DT, JARID2, JARID2-AS1, JDP2, JKAMP, JMJD1C, JMJD1C-AS1, JMJD4, JMJD6, JMJD8, JMY, JOSD1, JOSD2, JPH1, JPH3, JPT1, JPT2, JPX, JRK, JSRP1,
JTB, JTB-DT, JUN, JUNB, JUND, JUP, KANK1, KANK2, KANK3, KANK4, KANSL1, KANSL1-AS1, KANSL3, KANTR, KARS1, KAT14, KAT2B, KAT6A, KAT6B, KATNA1, KATNAL1, KATNAL2, KATNBL1, KAZALD1, KAZALD1-DT,
KAZN, KBTBD11, KBTBD11-AS1, KBTBD11-OT1, KBTBD2, KBTBD6, KBTBD6-DT, KBTBD7, KBTBD8, KCMF1, KCNA1, KCNA2, KCNA3, KCNA4, KCNAB2, KCNB1, KCNB2, KCNC1, KCNC3, KCNC4, KCNC4-DT, KCNF1, KCNG1, KCNG3, KCNH1,
KCNH2, KCNH5, KCNH6, KCNIP2, KCNIP3, KCNJ11, KCNJ2, KCNJ2-AS1, KCNJ4, KCNJ6, KCNK1, KCNK10, KCNK12, KCNK13, KCNK4, KCNK5, KCNK6, KCNK9, KCNMA1, KCNN1, KCNN2, KCNQ1OT1, KCNQ2, KCNQ4, KCNQ5,
KCNS2, KCTD1, KCTD11, KCTD12, KCTD13, KCTD15, KCTD16, KCTD18, KCTD19, KCTD2, KCTD20, KCTD21-AS1, KCTD6, KCTD7, KCTD9, KDELR2, KDELR3, KDF1, KDM1A, KDM1B, KDM2A, KDM2B, KDM3A, KDM4B, KDM4C,
KDM5B, KDM6A, KDM6B, KDM7A, KDM7A-DT, KDM8, KDSR, KDSR-DT, KEAP1, KHDC1, KHDC1-AS1, KHDC4, KHDRBS1, KHDRBS3, KHK, KHNYN, KHSRP, KIAA0040, KIAA0232, KIAA0319, KIAA0513, KIAA0753, KIAA0930, KIAA1217, KIAA1328,
KIAA1586, KIAA1671, KIAA1958, KICS2, KIF11, KIF12, KIF13A, KIF17, KIF18A, KIF18B, KIF1A, KIF1B, KIF1C, KIF21A, KIF21B, KIF22, KIF23, KIF23-AS1, KIF26A, KIF26B, KIF27, KIF2A, KIF3A, KIF3C, KIF4A,
KIF5B, KIF7, KIFC1, KIFC2, KIFC3, KIRREL1, KIT, KITLG, KLC1, KLC2, KLC3, KLF10, KLF11, KLF13, KLF14, KLF15, KLF16, KLF2, KLF2-DT, KLF3, KLF4, KLF5, KLF6, KLF7, KLHDC10,
KLHDC2, KLHDC3, KLHDC8A, KLHL11, KLHL12, KLHL17, KLHL2, KLHL21, KLHL22, KLHL24, KLHL25, KLHL26, KLHL27, KLHL29, KLHL32, KLHL35, KLHL36, KLHL42, KLHL7, KLHL8, KLLN, KLRG1, KLRG2, KMT2B, KMT2C,
KMT2E, KMT5A, KMT5B, KMT5C, KNDC1, KNOP1, KPNA1, KPNA3, KPNA5, KPNB1, KPNB1-DT, KRABD3, KRAS, KREMEN1, KREMEN2, KRI1, KRT8P12, KRTAP5-AS1, KSR1, KSR2, KTI12, KTN1, KTN1-AS1, KXD1, KYAT1,
KYAT3, L2HGDH, L3HYPDH, L3MBTL1, L3MBTL3, L3MBTL4, LACC1, LACTB2-AS1, LAGE3, LAMA1, LAMA3, LAMA5, LAMB1, LAMC1, LAMC3, LAMP1, LAMTOR1, LAMTOR4, LAMTOR5-AS1, LANCL2, LAP3, LAPTM4A, LARGE1, LARGE2, LARP1,
LARP1B, LARP4, LARP4B, LARP6, LARP7, LASP1, LATS1, LATS2, LAYN, LBH, LBHD1, LBR, LBX1, LBX1-AS1, LCMT1, LCMT1-AS1, LCOR, LCORL, LCP1, LDAF1, LDB1, LDHA, LDHC, LDLR, LDLRAD3,
LDLRAD4, LDLRAP1, LEF1, LEF1-AS1, LEKR1, LEMD1, LEMD2, LEMD3, LENG8, LENG8-AS1, LEPR, LEPROT, LEPROTL1, LETM2, LETR1, LFNG, LGALS3, LGALS8, LGALSL, LGI2, LGI3, LGMN, LGR5, LHFPL1, LHFPL2,
LHFPL3, LHFPL4, LHFPL6, LHPP, LHX1, LHX1-DT, LHX2, LHX4, LHX6, LHX9, LIFR, LIFR-AS1, LIG1, LIG3, LIG4, LIMA1, LIMCH1, LIMD1, LIMD2, LIMK1, LIMK2, LIMS1, LIN28B-AS1, LIN54, LIN7B,
LIN9, LINC00240, LINC00327, LINC00466, LINC00467, LINC00471, LINC00472, LINC00473, LINC00629, LINC00662, LINC00667, LINC00682, LINC00881, LINC00886, LINC00933, LINC00937, LINC01011, LINC01089, LINC01124, LINC01126, LINC01128, LINC01134, LINC01145, LINC01159, LINC01273,
LINC01336, LINC01356, LINC01359, LINC01409, LINC01431, LINC01465, LINC01547, LINC01558, LINC01569, LINC01586, LINC01607, LINC01623, LINC01637, LINC01664, LINC01686, LINC01750, LINC01779, LINC01844, LINC01852, LINC01962, LINC01990, LINC02018, LINC02166, LINC02202, LINC02210,
LINC02226, LINC02268, LINC02321, LINC02352, LINC02356, LINC02361, LINC02453, LINC02482, LINC02609, LINC02614, LINC02709, LINC02739, LINC02774, LINC02777, LINC02846, LINC02893, LINC02901, LINC02981, LINC02987, LINC03009, LINC03011, LINC03100, LINC03143, LINC03146, LINC03235,
LINGO1, LIPA, LIPG, LIPT1, LIPT2, LIPT2-AS1, LITAF, LITATS1, LLGL1, LLGL2, LMAN2, LMBR1, LMBRD1, LMBRD2, LMCD1, LMF1, LMF2, LMNA, LMNB1, LMNB1-DT, LMNTD2, LMO1, LMO2, LMO4, LMO7,
LMO7-AS1, LMTK1, LMX1B, LMX1B-DT, LNC-LBCS, LNCOC1, LNCTAM34A, LNP1, LNX2, LOC100130612, LOC100287808, LOC100289230, LOC100419928, LOC100652758, LOC100996437, LOC101926907, LOC101927609, LOC101927687, LOC101927702, LOC101927708, LOC101927993, LOC101928053, LOC101928796, LOC101929073, LOC101929270,
LOC101929536, LOC101929609, LOC102724159, LOC105369147, LOC105369167, LOC105369728, LOC105369885, LOC105370103, LOC105370532, LOC105370921, LOC105370941, LOC105370947, LOC105371062, LOC105371430, LOC105372295, LOC105372558, LOC105372705, LOC105372969, LOC105373974, LOC105374971, LOC107984851, LOC107984948, LOC107985020, LOC115308161, LOC122526780,
LOC124900193, LOC124900275, LOC124900372, LOC124900375, LOC124901355, LOC124903031, LOC124903398, LOC124903629, LOC124903670, LOC124903750, LOC124903852, LOC124903931, LOC124904048, LOC124904522, LOC124904544, LOC124904642, LOC124904695, LOC124904890, LOC124905258, LOC124906712, LOC124907890, LOC124909376, LOC389199, LOC400622, LOC401442,
LOC729732, LOH12CR2, LONP1, LONRF1, LONRF3, LOX, LOXL1-AS1, LPAR1, LPAR3, LPCAT1, LPCAT3, LPGAT1, LPGAT1-AS1, LPIN2, LPP, LPP-AS2, LPXN, LRBA, LRFN2, LRFN3, LRFN4, LRIF1, LRIG1, LRIG3, LRIG3-DT,
LRP1, LRP11, LRP12, LRP1B, LRP2, LRP2BP, LRP3, LRP4-AS1, LRP5, LRP6, LRP8, LRPPRC, LRR1, LRRC1, LRRC14, LRRC20, LRRC24, LRRC27, LRRC3, LRRC3-DT, LRRC34, LRRC36, LRRC37A3, LRRC37B, LRRC4,
LRRC40, LRRC41, LRRC42, LRRC45, LRRC47, LRRC51, LRRC57, LRRC58, LRRC59, LRRC61, LRRC63, LRRC7, LRRC75B, LRRC78P, LRRC8A, LRRC8B, LRRC8C, LRRC8C-DT, LRRC8E, LRRFIP1, LRRFIP2, LRRK2, LRRN1, LRRN2, LRWD1,
LSM10, LSM12, LSM14A, LSM14B, LSM2, LSM3, LSM4, LSM7, LSR, LTAP1, LTBP1, LTBP3, LTBP4, LUC7L, LUC7L2, LUC7L3, LURAP1, LUZP1, LY6E, LYPD1, LYPD5, LYPD6, LYPD6B, LYPLA1, LYPLAL1,
LYRM1, LYRM2, LYRM9, LYSET, LYSMD2, LYSMD4, LZTR1, LZTS1, LZTS2, LZTS3, M6PR, MACF1, MACIR, MACO1, MACROD1, MACROD2, MACROH2A2, MAD2L1, MAD2L1BP, MAD2L2, MADCAM1, MADD, MAEA, MAEL, MAF,
MAF1, MAFA, MAFF, MAFG, MAFK, MAGEF1, MAGI1, MAGI2, MAGI2-AS3, MAGI3, MAGIX, MAGOH, MAGOH-DT, MAHAC, MAK16, MAL2, MALAT1, MALT1, MAML3, MAMLD1, MAN1A1, MAN1A2, MAN1B1, MAN1B1-DT, MAN1C1,
MAN2A2, MANBA, MANEA, MANEA-DT, MANEAL, MANF, MANSC1, MAOB, MAP1A, MAP1B, MAP1LC3B, MAP2, MAP2K2, MAP2K3, MAP2K4, MAP2K5, MAP2K5-DT, MAP2K7, MAP3K1, MAP3K10, MAP3K12, MAP3K14, MAP3K15, MAP3K2, MAP3K20,
MAP3K3, MAP3K4, MAP3K5, MAP3K8, MAP3K9, MAP3K9-DT, MAP4, MAP4K1, MAP4K2, MAP4K3, MAP4K3-DT, MAP4K4, MAP4K5, MAP6, MAP6D1, MAP7-AS1, MAP7D1, MAP7D2, MAPDA, MAPK1, MAPK10, MAPK11, MAPK12, MAPK13, MAPK14,
MAPK1IP1L, MAPK3, MAPK4, MAPK6, MAPK6-DT, MAPK7, MAPK8, MAPK8IP1, MAPK8IP2, MAPK8IP3, MAPK9, MAPK9-DT, MAPKAPK2, MAPKAPK3, MAPKAPK5, MAPKAPK5-AS1, MAPRE1, MAPRE2, MAPT, MAPT-IT1, MARCHF10, MARCHF2, MARCHF5, MARCHF6, MARCHF6-DT,
MARCHF7, MARCHF8, MARCHF9, MARCKS, MARK1, MARK2, MARK3, MARK4, MARVELD1, MARVELD2, MARVELD3, MAST1, MAST2, MAST4, MASTL, MAT2A, MAT2B, MATCAP1, MATCAP2, MATK, MATN1-AS1, MATR3, MAU2, MAVS, MAZ,
MB21D2, MBD1, MBD2, MBD3, MBD3L1, MBD6, MBLAC2, MBNL1, MBNL3, MBOAT1, MBOAT2, MBOAT7, MBP, MBTD1, MBTPS1, MCAM, MCAT, MCC, MCCC1, MCF2L, MCF2L2, MCFD2, MCIDAS, MCL1, MCM10,
MCM2, MCM3AP, MCM3AP-AS1, MCM4, MCM7, MCM8-AS1, MCM9, MCMBP, MCOLN1, MCOLN2, MCOLN3, MCPH1, MCPH1-DT, MCRIP1, MCRIP2, MCTP1, MCUB, MCUR1, MDC1, MDFIC, MDGA1, MDK, MDM2, MEA1, MEAF6,
MECOM, MECP2, MECR, MED10, MED12L, MED13L, MED14, MED15, MED16, MED25, MED26, MED29, MEF2A, MEF2C, MEF2C-AS1, MEF2C-AS2, MEF2D, MEGF10, MEGF11, MEGF6, MEGF9, MEIS1, MEIS2, MELK, MELTF,
MELTF-AS1, MEMO1, MEPCE, MERTK, MESD, MESP1, MEST, MET, METAP1, METAP1D, Metazoa_SRP, METRN, METRNL, METTL1, METTL13, METTL14-DT, METTL15, METTL21A, METTL23, METTL25B, METTL26, METTL5, METTL8, METTL9, MEX3A,
MEX3B, MEX3C, MFGE8, MFHAS1, MFN2, MFSD11, MFSD12, MFSD2A, MFSD6, MFSD8, MGA, MGAT1, MGAT4A, MGAT4B, MGAT5, MGAT5B, MGC16275, MGLL, MGRN1, MGST3, MHENCR, MIA2, MIAT, MIB1, MIB2,
MICAL1, MICAL2, MICAL3, MICALL1, MICALL2, MICB, MICOS13, MICU2, MICU3, MIDEAS, MIDEAS-AS1, MIDN, MIEF1, MIEF2, MIEN1, MIER1, MIER2, MIER3, MIF, MIF4GD, MIF4GD-DT, MILIP, MIMS1, MIMS2, MINAR1,
MINDY2, MINDY2-DT, MINK1, MINPP1, MIOS, MIPEP, MIPEPP3, MIPOL1, MIR124-1HG, MIR1258, MIR1302-3, MIR132, MIR153-1, MIR1538, MIR17HG, MIR191, MIR1915, MIR1915HG, MIR193A, MIR193BHG, MIR210, MIR210HG, MIR2113HG, MIR212, MIR3143,
MIR3178, MIR3180-5, MIR3188, MIR3190, MIR31HG, MIR34AHG, MIR3613, MIR3621, MIR3659HG, MIR3663, MIR3665, MIR378A, MIR3912, MIR3936HG, MIR3939, MIR425, MIR4281, MIR4449, MIR4453HG, MIR4470, MIR4479, MIR4492, MIR4500HG, MIR4515, MIR4519,
MIR4530, MIR4634, MIR4664, MIR4665, MIR4674, MIR4733, MIR4734, MIR4754, MIR4767, MIR4787, MIR4999, MIR5091, MIR5188, MIR548AL, MIR5695, MIR5696, MIR5708, MIR574, MIR5787, MIR6090, MIR638, MIR6853, MIR760, MIR762HG, MIR9-1HG,
MIR9-3HG, MIR99AHG, MIRLET7I, MIRLET7IHG, MIS12, MIS18BP1, MISP3, MITF, MIX23, MKI67, MKKS, MKLN1-AS, MKNK1, MKNK2, MKRN2, MKS1, MKX, MLEC, MLH3, MLLT1, MLLT10, MLLT3, MLLT6, MLNR, MLST8,
MLX, MLXIP, MLXIPL, MLYCD, MMD, MME, MMP11, MMP16, MMP2, MMS19, MMS22L, MN1, MND1, MNMIP1, MNS1, MNT, MNX1, MOAP1, MOB3A, MOB3B, MOCOS, MOCS1, MOCS2, MOCS2-DT, MORC3,
MORF4L1, MORF4L2, MORN1, MORN3, MOSMO, MOSPD2, MOSPD3, MOXD1, MPC2, MPDZ, MPG, MPHOSPH6, MPHOSPH9, MPI, MPND, MPP3, MPPE1, MPPED1, MPPED2, MPRIP, MPST, MPV17L2, MPZL1, MRAP2, MRAS,
MRC2, MRFAP1, MRFAP1L1, MRGBP, MRI1, MRM1, MRM2, MRM3, MRNIP, MRNIP-DT, MROH1, MROH8, MRPL11, MRPL12, MRPL14, MRPL15, MRPL20, MRPL20-AS1, MRPL33, MRPL34, MRPL36, MRPL38, MRPL39, MRPL40, MRPL45,
MRPL46, MRPL48, MRPL49, MRPL50, MRPL57, MRPL58, MRPL9, MRPS11, MRPS15, MRPS18B, MRPS2, MRPS23, MRPS24, MRPS25, MRPS27, MRPS31, MRPS33, MRPS34, MRPS6, MRPS7, MRTFA, MRTFB, MRTO4, MSANTD2, MSANTD2-AS1,
MSANTD3, MSC, MSC-AS1, MSH3, MSH5, MSH5-SAPCD1, MSH6, MSI1, MSI2, MSL1, MSL2, MSL3, MSL3P1, MSMO1, MSMP, MSRB1, MSRB3, MST1, MSX1, MSX2, MT-ND6, MT-RNR1, MT-TE, MT-TF, MT-TP,
MT-TT, MT2A, MTA1, MTA1-DT, MTA3, MTAP, MTCH1, MTCH2, MTCL1, MTCL2, MTCP1, MTDH, MTERF3, MTERF4, MTF1, MTF2, MTFP1, MTFR1L, MTFR2, MTG1, MTHFD1, MTHFD1L, MTHFD2, MTHFR, MTHFS,
MTIF3, MTLN, MTM1, MTMR1, MTMR10, MTMR12, MTMR3, MTMR4, MTMR7, MTNAP1, MTNR1B, MTR, MTRES1, MTRF1, MTRFR, MTRR, MTSS1, MTSS2, MTURN, MTUS1, MTUS1-DT, MTUS2, MTX1, MUC1, MUTYH,
MVB12A, MVD, MXD4, MXI1, MXRA7, MXRA8, MYADM, MYB, MYBL1, MYBL2, MYC, MYCBP2, MYCBP2-AS1, MYCL, MYG1, MYH10, MYH9, MYH9-DT, MYL11, MYL12-AS1, MYL12A, MYL12B, MYL3, MYL5, MYL6B,
MYO10, MYO18A, MYO19, MYO1B, MYO1C, MYO1E, MYO3A, MYO5A, MYO5B, MYO5C, MYO6, MYO9A, MYO9B, MYOCD, MYORG, MYPOP, MYRF, MYRIP, MYZAP, MZF1, MZT1, MZT2A, MZT2B, N4BP2, N4BP3,
NAA10, NAA16, NAA20, NAA25, NAA35, NAA38, NAA40, NAA50, NAA60, NAA80, NAAA, NAALADL2, NAB1, NAB2, NABP1, NABP2, NACA, NACAD, NACC1, NACC2, NADK, NADK2, NAE1, NAGK, NAGLU,
NAGPA, NAGPA-AS1, NAIF1, NALCN, NALF1, NALT1, NAMPT, NAMPT-AS1, NANOS1, NANOS3, NANP, NAP1L1, NAP1L4, NAPA, NAPEPLD, NAPRT, NARF, NARF-AS2, NAT14, NAV2, NAXE, NBEA, NBN, NBPF1, NBPF15,
NBPF3, NBPF9, NBR1, NCALD, NCAM1, NCAM1-AS2, NCAPD3, NCAPG2, NCAPH, NCAPH2, NCBP1, NCBP2, NCBP2AS2, NCK1, NCK1-DT, NCK2, NCKAP1, NCKAP5L, NCKIPSD, NCLN, NCOA1, NCOA2, NCOA5, NCOA6, NCOA7,
NCOR1, NCOR2, NCR3LG1, NDEL1, NDFIP1, NDFIP2, NDFIP2-AS1, NDNF, NDOR1, NDRG1, NDRG2, NDRG3, NDRG4, NDST1, NDST2, NDST3, NDUFA10, NDUFA11, NDUFA3, NDUFA6, NDUFA6-DT, NDUFAB1, NDUFAF3, NDUFAF6, NDUFB1,
NDUFB10, NDUFB2, NDUFB2-AS1, NDUFB6, NDUFB9, NDUFC2, NDUFC2-KCTD14, NDUFS2, NDUFS6, NDUFS7, NDUFV1, NDUFV1-DT, NDUFV2, NDUFV2-AS1, NDUFV3, NEAT1, NEBL, NECAB1, NECAB2, NECAB3, NECAP1, NECTIN1, NEDD1, NEDD4, NEDD4L,
NEFL, NEFM, NEGR1, NEIL1, NEK1, NEK3, NEK5, NEK6, NEK7, NEK8, NEK9, NELFA, NELFB, NELFCD, NELFE, NELL2, NEMP1, NEMP2, NEMP2-DT, NENF, NEO1, NEPRO-AS1, NETO2, NEU1, NEURL1,
NEURL1B, NEUROG1, NEUROG2, NEUROG3, NF1, NF2, NFASC, NFAT5, NFATC1, NFATC2, NFATC3, NFATC4, NFE2L1, NFE2L1-DT, NFE2L2, NFE2L3, NFIA, NFIB, NFIC, NFIX, NFKB1, NFKB2, NFKBIA, NFKBIB, NFKBID,
NFKBIE, NFKBIZ, NFRKB, NFS1, NFYB, NFYC, NGEF, NGF, NGFR, NGLY1, NHEJ1, NHERF1, NHERF2, NHLRC3, NHP2, NHS, NHSL1, NHSL3, NIBAN2, NIBAN3, NICOL1, NID1, NID2, NIFK, NIFK-AS1,
NIM1K, NINJ1, NINJ2-AS1, NIP7, NIPA1, NIPA2, NIPAL1, NIPAL2, NIPAL4, NIPBL, NIPSNAP2, NIPSNAP3A, NIPSNAP3B, NISCH, NIT1, NKAIN1, NKAIN2, NKAIN4, NKAP, NKD1, NKD2, NKILA, NKIRAS1, NKPD1, NKTR,
NKX1-2, NKX2-1, NKX2-5, NKX6-1, NKX6-2, NLGN1, NLGN2, NLK, NLRC5, NLRP14, NLRX1, NMD3, NME1, NME1-NME2, NME3, NME4, NME6, NMRAL1, NMRK1, NMT1, NMU, NNT, NOC2L, NOC3L, NOC4L,
NOCT, NOD1, NOG, NOL11, NOL12, NOL3, NOL4, NOL4L, NOL7, NOL8, NOM1, NOP14, NOP2, NOP56, NOP9, NOS1AP, NOSIP, NOTCH1, NOTUM, NOVA1, NOVA1-DT, NOXA1, NOXO1, NPAS1, NPAS2,
NPAS3, NPC1, NPEPPS, NPEPPSP1, NPHP4, NPHS1, NPL, NPLOC4, NPM1, NPNT, NPPB, NPPC, NPR3, NPTX1, NPTX2, NPTXR, NPW, NQO2, NQO2-AS1, NR1D2, NR1H2, NR2C1, NR2C2, NR2F1, NR2F1-AS1,
NR2F2, NR3C1, NR3C2, NR4A1, NR4A2, NR5A2, NR6A1, NRARP, NRBF2, NRBP1, NRBP2, NRCAM, NREP, NRF1, NRG1, NRG2, NRG4, NRGN, NRN1, NRP1, NRP2, NRSN2-AS1, NRXN2, NRXN3, NSD1,
NSD2, NSD3, NSG1, NSG2, NSL1, NSMAF, NSMCE3, NSMCE4A, NSMF, NSRP1, NSUN2, NSUN6, NT5C, NT5C3A, NT5DC1, NT5DC2, NT5DC3, NT5E, NT5M, NTAN1, NTF3, NTHL1, NTM, NTMT1, NTN1,
NTN3, NTN4, NTRK1, NTRK2, NTRK3, NTSR1, NUAK2, NUB1, NUBP2, NUCB2, NUCLEOLIN, NUDC, NUDCD2, NUDT1, NUDT10, NUDT11, NUDT14, NUDT16L1, NUDT18, NUDT2, NUDT4, NUDT5, NUDT6, NUDT8, NUMA1,
NUMBL, NUP133, NUP153, NUP155, NUP188, NUP210, NUP214, NUP42, NUP43, NUP50, NUP50-DT, NUP54, NUP58, NUP62, NUP85, NUP88, NUS1, NUSAP1, NUTF2, NXF1, NXN, NXPE3, NXPH3, NXPH4, NXT1,
NYAP1, OAF, OAT, OAZ1, OAZ3, OBI1, OBSL1, OCEL1, OCLN, ODAD2, ODAD3, ODC1, ODF2, ODR4, OGDHL, OGFOD1, OGFOD2, OGFOD3, OGFR, OGG1, OGT, OIP5-AS1, OLA1, OLFM1, OLFM2,
OLFML2A, OLFML2B, OLIG1, OLIG2, OMA1, ONECUT1, OPA1, OPA3, OPN3, OPRD1, OPRL1, OPTN, OR7E14P, ORAI1, ORAI2, ORAI3, ORC3, ORC5, ORC6, ORMDL1, ORMDL3, OSBP2, OSBPL10, OSBPL11, OSBPL1A,
OSBPL3, OSBPL5, OSBPL6, OSBPL8, OSBPL9, OSCAR, OSER1, OSER1-DT, OSGEP, OSGIN2, OSMR, OSR2, OST4, OSTC, OSTF1, OSTM1, OTUD1, OTUD4, OTUD5, OTUD6B, OTUD6B-AS1, OTUD7A, OTUD7B, OTULIN-DT, OTULINL,
OTX1, OVOL2, OXCT1, OXGR1, OXNAD1, OXR1, OXSM, OXSR1, P2RX2, P2RX4, P3H2, P3H2-AS1, P3H3, P3H4, P4HB, P4HTM, PA2G4, PAAF1, PABIR1, PABIR2, PABPC1, PABPC1L, PABPC4, PACC1, PACRG,
PACS1, PACS2, PACSIN1, PACSIN2, PACSIN3, PAF1, PAFAH1B1, PAFAH1B3, PAFAH2, PAG1, PAICS, PAIP1, PAIP2, PAK1, PAK1IP1, PAK4, PAK5, PALB2, PALD1, PALLD, PALM2, PALM2AKAP2, PALM3, PALS1, PALS2,
PAM, PAM16, PAN3, PANK1, PANK1-AS1, PANK2, PANK3, PANK4, PANX1, PANX2, PAOX, PAPSS1, PAPSS2, PAQR3, PAQR4, PAQR5, PAQR5-DT, PAQR8, PAQR9, PAQR9-AS1, PARAIL, PARD3, PARD3B, PARD6A, PARD6B,
PARD6G, PARK7, PARM1, PARN, PARP1, PARP10, PARP12, PARP16, PARP2, PARP4, PARP6, PARP8, PARP9, PARS2, PARVB, PASK, PATJ, PATL1, PATL1-DT, PATZ1, PAWR, PAX1, PAX2, PAX6, PAXBP1,
PAXIP1, PAXIP1-DT, PBK, PBRM1, PBX3, PBX4, PC, PCBD1, PCBD2, PCBP1, PCBP1-AS1, PCBP2, PCBP3, PCBP4, PCCB, PCDH1, PCDH7, PCDH9, PCDHAC1, PCDHGC3, PCGF2, PCGF3, PCGF5, PCGF6, PCID2,
PCIF1, PCK2, PCM1, PCMT1, PCMTD1, PCMTD2, PCNA, PCNT, PCNX1, PCNX4, PCNX4-DT, PCOLCE2, PCSK1N, PCSK2, PCSK4, PCSK5, PCSK6, PCSK7, PCYOX1, PCYOX1L, PCYT1A, PCYT2, PDCD2, PDCD2L, PDCD4,
PDCD5, PDCD6IP, PDCL3, PDE1B, PDE2A, PDE2A-AS1, PDE3A, PDE3B, PDE4A, PDE4B, PDE4D, PDE4D-AS1, PDE5A, PDE7A, PDE8A, PDE8B, PDF, PDGFA, PDGFA-DT, PDGFC, PDGFD, PDHA1, PDHX, PDIA3, PDIA5,
PDIA6, PDIK1L, PDK1, PDK2, PDK3, PDLIM1, PDLIM3, PDLIM5, PDPK1, PDPN, PDPR, PDPR2P, PDRG1, PDS5A, PDS5B, PDSS1, PDXDC1, PDXDC2P, PDXDC2P-NPIPB14P, PDXK, PDXP, PDXP-DT, PDZD11, PDZD2, PDZD4,
PDZD8, PDZRN3, PEDS1, PEDS1-UBE2V1, PELI2, PELI3, PELO-AS1, PELP1, PELP1-DT, PEMT, PER1, PER2, PER3, PERP, PES1, PET117, PEX10, PEX11G, PEX26, PEX3, PEX39, PEX5L, PFAS, PFDN2, PFDN4,
PFKFB3, PFKFB3-AS1, PFKL, PFKP, PFN1, PFN2, PFN4, PGAM1, PGAM5, PGAP1, PGAP4, PGBD1, PGBD2, PGBD5, PGCKA1, PGD, PGGHG, PGK1, PGLS, PGLS-DT, PGM1, PGM2, PGM2L1, PGM3, PGM5,
PGP, PGPEP1, PGR, PGRMC2, PGS1, PHACTR2, PHB1, PHB2, PHC2, PHETA1, PHF1, PHF10, PHF12, PHF13, PHF14, PHF19, PHF2, PHF21A, PHF21B, PHF23, PHF24, PHF3, PHF5A, PHF6, PHF7,
PHF8, PHIP, PHKA1, PHLDA1, PHLDA1-AS1, PHLDA2, PHLDA3, PHLDB1, PHLDB3, PHLPP2, PHOSPHO2, PHPT1, PHRF1, PHTF1, PHTF2, PHYH, PHYHIPL, PHYKPL, PI4K2A, PI4K2B, PI4KA, PIANP, PIAS1, PIAS2, PIAS3,
PIAS4, PICALM, PICART1, PIDD1, PIERCE1, PIEZO1, PIEZO2, PIGA, PIGH, PIGP, PIGQ, PIGU, PIGW, PIGX, PIGZ, PIK3AP1, PIK3C2B, PIK3CA, PIK3CB, PIK3CD, PIK3CD-AS2, PIK3IP1, PIK3R1, PIK3R2, PIK3R3,
PIKFYVE, PIM1, PIM2, PIM3, PIMREG, PIN1, PIN1-DT, PINK1, PINX1, PIP4K2A, PIP4K2B, PIP5K1B, PIP5K1C, PIPOX, PISD, PITHD1, PITPNA, PITPNA-AS1, PITPNB, PITPNC1, PITPNM1, PITPNM3, PITX1, PITX1-AS1, PITX2,
PITX3, PIWIL4, PIWIL4-AS1, PJVK, PKD1, PKD1P6, PKD2, PKD2L2, PKDCC, PKIA, PKIB, PKIG, PKM, PKMYT1, PKN1, PKN3, PKNOX1, PKNOX2-DT, PKP2, PKP4, PLA2G12A, PLA2G4E-AS1, PLA2G6, PLAAT1, PLAC8,
PLAG1, PLAGL2, PLAU, PLAUR, PLCB4, PLCD3, PLCG1, PLCL1, PLCL2, PLCXD2, PLD1, PLD2, PLD3, PLD5, PLD6, PLEC, PLEKHA1, PLEKHA2, PLEKHA5, PLEKHA7, PLEKHA8, PLEKHA8P1, PLEKHB2, PLEKHF1, PLEKHF2,
PLEKHG1, PLEKHG2, PLEKHG3, PLEKHG4, PLEKHG4B, PLEKHG5, PLEKHH1, PLEKHH2, PLEKHH3, PLEKHJ1, PLEKHM2, PLEKHO1, PLGRKT, PLK2, PLK3, PLK5, PLOD1, PLOD2, PLP2, PLPBP, PLPP1, PLPP2, PLPP4, PLPP5, PLS1,
PLSCR1, PLSCR3, PLSCR4, PLXDC2, PLXNA2, PLXNA3, PLXNA4, PLXNB1, PLXNB2, PLXNC1, PLXND1, PM20D2, PMAIP1, PMEPA1, PMM1, PMP22, PMPCA, PMS1, PMS2, PMS2CL, PMS2P3, PMVK, PNKD, PNMA2, PNMT,
PNN, PNP, PNPLA3, PNPLA6, PNPLA7, PNPLA8, PNPT1, PNRC1, PNRC2, POC1A, PODXL2, POFUT1, POFUT3, POFUT4, POGK, POGLUT1, POGLUT3, POLA1, POLA2, POLD1, POLD2, POLD3, POLDIP3, POLE3, POLE4,
POLG, POLG-DT, POLH, POLM, POLN, POLR1B, POLR1E, POLR2B, POLR2D, POLR2E, POLR2F, POLR2H, POLR2I, POLR2J4, POLR2L, POLR2M, POLR3B, POLR3C, POLR3E, POLR3G, POLR3H, POLR3K, POM121, POM121C, POMGNT2,
POMK, POMP, POMT1, PON2, POP4, POP7, POPDC1, POPDC1-AS1, POPDC3, POR, PORCN, PORCN-DT, POU2F1, POU2F2, POU3F1, POU3F2, POU3F3, POU4F1, POU4F3, PPA1, PPA2, PPAN, PPAN-P2RY11, PPARA, PPARG,
PPARGC1B, PPAT, PPCDC, PPCS, PPDPF, PPFIA1, PPFIA3, PPFIA4, PPHLN1, PPIA, PPIB, PPIC, PPIE, PPIF, PPIL2, PPIL4, PPIL6, PPL, PPM1A, PPM1D, PPM1E, PPM1G, PPM1H, PPM1J, PPM1K,
PPM1K-DT, PPM1L, PPM1M, PPM1N, PPOX, PPP1CA, PPP1CB, PPP1CC, PPP1R10, PPP1R12A, PPP1R12C, PPP1R13B, PPP1R13B-DT, PPP1R14A, PPP1R14C, PPP1R16A, PPP1R16B, PPP1R1A, PPP1R2, PPP1R26, PPP1R35-AS1, PPP1R37, PPP1R3B, PPP1R3D, PPP1R3E,
PPP1R3F, PPP1R7, PPP1R8, PPP1R9A, PPP2R2A, PPP2R2C, PPP2R2D, PPP2R3A, PPP2R3B, PPP2R5A, PPP2R5C, PPP3CC, PPP3R1, PPP4R1, PPP4R2, PPP4R3A, PPP4R3B, PPP4R3B-DT, PPP4R4, PPP5C, PPP5D1P, PPP6R1, PPP6R2, PPRC1, PPT1,
PPT2, PPT2-EGFL8, PRADC1, PRAG1, PRC1, PRDM10, PRDM10-DT, PRDM11, PRDM15, PRDM16, PRDM16-DT, PRDM2, PRDM4, PRDM5, PRDM6-AS1, PRDX1, PRDX2, PRDX3, PRDX4, PRDX5, PRDX6, PREB, PRELID1, PRELID2, PRELID3A,
PRELID3B, PREP, PREPL, PREX1, PREX2, PRICKLE1, PRICKLE2, PRICKLE2-DT, PRICKLE3, PRIM1, PRIMA1, PRIMPOL, PRKAA1, PRKAB2, PRKACA, PRKACB, PRKAG2, PRKAR1A, PRKAR1B, PRKAR2A, PRKAR2A-AS1, PRKAR2B, PRKCA, PRKCD, PRKCE,
PRKCH, PRKCI, PRKCQ, PRKCQ-AS1, PRKCSH, PRKCZ, PRKCZ-DT, PRKD1, PRKD3, PRKD3-DT, PRKDC, PRKG1, PRKG2, PRKRA, PRKRIP1, PRMT2, PRMT2IP, PRMT3, PRMT6, PRMT7, PRMT9, PRNP, PRODHLP, PROK2, PROKR1,
PROS1, PROSER1, PROSER2, PROSER3, PROX1, PRPF40A, PRPF6, PRPF8, PRPH, PRPSAP1, PRR12, PRR14L, PRR15, PRR16, PRR19, PRR29, PRR3, PRR35, PRR36, PRR5, PRR5-ARHGAP8, PRR5L, PRR7, PRRC1, PRRG4,
PRRT1, PRRT2, PRRT3, PRRT3-AS1, PRRT4, PRRX2, PRSS12, PRSS23, PRSS27, PRSS56, PRTFDC1, PRTG, PRUNE2, PRXL2A, PRXL2B, PRXL2C, PSCA, PSD, PSD2, PSD2-AS1, PSD3, PSEN2, PSENEN, PSIP1, PSMA1,
PSMA7, PSMB6, PSMB9, PSMC3, PSMC3IP, PSMC4, PSMD11, PSMD2, PSMD3, PSMD7-DT, PSMD8, PSME3, PSME3IP1, PSMF1, PSMG1, PSMG2, PSMG3, PSMG3-AS1, PSMG4, PSPH, PSRC1, PSTK, PSTPIP2, PTAR1, PTBP1,
PTBP2, PTBP3, PTCD1, PTCH1, PTCH2, PTDSS1, PTDSS2, PTEN, PTENP1, PTENP1-AS, PTGER2, PTGES2, PTGES2-DT, PTGES3, PTGES3L, PTGES3L-AARSD1, PTGFR, PTGFRN, PTGR2, PTGR3, PTGS2, PTH1R, PTHLH, PTK2, PTK2B,
PTK7, PTMA, PTMS, PTOV1, PTOV1-AS1, PTP4A1, PTP4A2, PTP4A3, PTPA, PTPDC1, PTPMT1, PTPN1, PTPN11, PTPN12, PTPN13, PTPN14, PTPN18, PTPN21, PTPN23, PTPN23-DT, PTPN3, PTPN5, PTPN9, PTPRA, PTPRB,
PTPRD, PTPRD-DT, PTPRE, PTPRF, PTPRG, PTPRJ, PTPRK, PTPRN2, PTPRO, PTPRS, PTPRU, PTPRZ1, PTRHD1, PTS, PTTG1IP, PUDP, PUF60, PUM1, PUM2, PURA, PURB, PURG, PUS1, PUS7, PUSL1,
PVALB, PVR, PVT1, PWWP2A, PWWP2B, PWWP3A, PXDC1, PXMP4, PXN, PXN-AS1, PXT1, PXYLP1, PYCR1, PYCR2, PYCR3, PYGL, PYGO1, PYGO2, QDPR, QKI, QNG1, QPCT, QRFPR, QRICH1, QRSL1,
QSER1, QSOX1, QTGAL, QTMAN, R3HCC1, R3HCC1L, R3HDM2, R3HDM2-DT, RAB10, RAB11A, RAB11B, RAB11B-AS1, RAB11FIP2, RAB11FIP3, RAB11FIP4, RAB11FIP5, RAB12, RAB14, RAB15, RAB18, RAB20, RAB21, RAB23, RAB24, RAB27A,
RAB28, RAB2A, RAB30, RAB30-DT, RAB31, RAB33B-AS1, RAB34, RAB35, RAB35-AS1, RAB39A, RAB3C, RAB3IL1, RAB3IP, RAB3IP-DT, RAB40B, RAB40C, RAB4A, RAB4A-AS1, RAB4B, RAB5C, RAB5IF, RAB6A, RAB6B, RAB8A, RAB9A,
RAB9B, RABAC1, RABEP1, RABGAP1L, RABGAP1L-DT, RABGEF1, RABGGTA, RABL2A, RABL2B, RABL6, RAC1, RAC3, RACGAP1, RAD1, RAD17, RAD23A, RAD23B, RAD50, RAD51, RAD51-AS1, RAD51D, RAD52, RAD54L, RAD9A, RAD9B,
RADIL, RADX, RAE1, RAET1E-AS1, RAET1K, RAF1, RAG1, RAI1, RAI14, RAI2, RALB, RALBP1, RALGAPA2, RALGDS, RALGPS1, RALGPS2, RALY, RAMP1, RAMP2, RAMP2-AS1, RAN, RANBP1, RANBP17, RANBP3, RANBP3-DT,
RANBP9, RANGAP1, RAP1A, RAP1B, RAP1GAP, RAP1GAP2, RAP2A, RAP2B, RAP2C, RAP2C-AS1, RAPGEF2, RAPGEF4, RAPGEF5, RAPGEF6, RAPGEFL1, RAPH1, RARA, RARG, RARS2, RASA1, RASA3, RASAL2, RASAL2-AS1, RASD2, RASEF,
RASGEF1A, RASGEF1B, RASGEF1C, RASGRF1, RASGRF2, RASGRP1, RASGRP2, RASIP1, RASL10A, RASL10B, RASL11A, RASL11B, RASSF1, RASSF1-AS1, RASSF3, RASSF3-AS1, RASSF4, RASSF5, RASSF7, RASSF8, RASSF8-AS1, RAVER2, RB1, RB1-DT, RBAK,
RBAK-RBAKDN, RBBP4, RBBP5, RBBP6, RBBP7, RBBP8, RBBP9, RBFA, RBFOX2, RBFOX3, RBKS, RBL1, RBL2, RBM14, RBM14-RBM4, RBM15, RBM15-AS1, RBM15B, RBM17, RBM20, RBM24, RBM25, RBM26, RBM26-AS1, RBM28,
RBM3, RBM33, RBM33-DT, RBM34, RBM38, RBM4, RBM47, RBM4B, RBM6, RBM7, RBMS1, RBMS3, RBMX2, RBMXL1, RBPJ, RBPMS, RC3H1, RC3H1-DT, RCAN1, RCAN2, RCAN2-DT, RCAN3, RCBTB1, RCC1, RCC2,
RCCD1, RCE1, RCL1, RCN1, RCN2, RCOR1, RCOR2, RCOR3, RDH13, RDM1P5, RDX, RECK, RECQL4, REEP1, REEP2, REEP3, REEP4, REEP5, REEP6, REL, REL-DT, RELA, RELL2, RELN, RELT
